# DNA replication checkpoint signaling

Organism: Bos taurus
Source: Gene Ontology annotations
Aspect: biological process
Evidence codes: IBA biological aspect of ancestor; IEA electronic annotation; ISS sequence or structural similarity

A signal transduction process that contributes to a DNA replication checkpoint, that prevents the initiation of nuclear division until DNA replication is complete, thereby ensuring that progeny inherit a full complement of the genome.

Genes annotated directly (6):
- CDT1 (chromatin licensing and DNA replication factor 1): involved in, IEA
- DNA2 (DNA replication helicase/nuclease 2): involved in, IEA; ISS
- MDC1 (mediator of DNA damage checkpoint 1): involved in, IBA; IEA
- RAD9B (RAD9 checkpoint clamp component B): involved in, IBA
- TIMELESS (timeless circadian regulator): involved in, IBA
- TIPIN (TIMELESS interacting protein): involved in, IEA; ISS

Further genes annotated to more specific terms (5):
- DONSON (DNA replication fork stabilization factor DONSON)
- TICRR (TOPBP1 interacting checkpoint and replication regulator)
- CLSPN (claspin)
- TOPBP1 (DNA topoisomerase II binding protein 1)
- NAE1 (NEDD8 activating enzyme E1 subunit 1)

Identifier: GO:0000076
Synonyms: DNA replication checkpoint; signal transduction involved in DNA replication checkpoint
Parent terms: is a DNA integrity checkpoint signaling
Child terms with annotated genes: mitotic DNA replication checkpoint signaling (5)
